Organism: Danio rerio
Source: Gene Ontology annotations
Aspect: biological process
Evidence codes: IBA biological aspect of ancestor; IEA electronic annotation

Genes annotated directly (3):
- qtgal (queuosine-tRNA galactosyltransferase): involved in, IBA
- qtrt1 (queuine tRNA-ribosyltransferase 1): involved in, IEA
- qtrt2 (queuine tRNA-ribosyltransferase accessory subunit 2): involved in, IEA

GO term: tRNA wobble guanine modification
The process in which a guanine at position 34 of a tRNA is post-transcriptionally modified. The wobble nucleoside of the tRNA sequence  (position 34) corresponds to the first position of the anticodon.
Identifier: GO:0002099
Parent terms: is a tRNA wobble base modification
